short eyelid cilia
Mus musculus, Mouse Genome Informatics, Mammalian Phenotype annotations of single-gene genotypes

decreased length of any of the hairs that grow at the edge of the upper or lower eyelid

Identifier: MP:0013898
Synonyms: decreased eyelash length; decreased eyelid cilia length; decreased eyelid cilium length; decreased lash length
Parent terms: is a abnormal eyelid cilium morphology

Genes whose perturbation gives this phenotype (1):
- ap (alopecia periodica): ap/ap
